positive regulation of chronic inflammatory response to antigenic stimulus
Mus musculus, Gene Ontology annotations

Any process that activates or increases the frequency, rate, or extent of a chronic inflammatory response to an antigenic stimulus.

Identifier: GO:0002876
Synonyms: up regulation of chronic inflammatory response to antigenic stimulus; up-regulation of chronic inflammatory response to antigenic stimulus; upregulation of chronic inflammatory response to antigenic stimulus
Parent terms: is a positive regulation of chronic inflammatory response; is a positive regulation of inflammatory response to antigenic stimulus; is a regulation of chronic inflammatory response to antigenic stimulus
Regulates: positively regulates chronic inflammatory response to antigenic stimulus
Aspect: biological process
Evidence codes: IGI genetic interaction

Genes annotated directly (2):
- Lta (lymphotoxin A): acts upstream of or within, IGI with Tnf PMID:9834074
- Tnf (tumor necrosis factor): acts upstream of or within, IGI with Lta PMID:9834074
